GO term: endoplasmic reticulum chaperone complex
Species: Macaca mulatta
Database: Gene Ontology annotations
Description: A protein complex that is located in the endoplasmic reticulum and is composed of chaperone proteins, including BiP, GRP94; CaBP1, protein disulfide isomerase (PDI), ERdj3, cyclophilin B, ERp72, GRP170, UDP-glucosyltransferase, and SDF2-L1.
Identifier: GO:0034663
Synonyms: ER chaperone complex
Parent terms: is a endoplasmic reticulum protein-containing complex
Aspect: cellular component
Evidence codes: IBA biological aspect of ancestor; IEA electronic annotation

Genes annotated directly (3):
- HSPA5 (heat shock protein family A (Hsp70) member 5): part of, IBA; IEA
- HYOU1 (hypoxia up-regulated 1): part of, IBA; IEA
- MZB1 (marginal zone B and B1 cell specific protein): part of, IBA; IEA

Genes annotated directly: part of, IEA (5):
DNAJC10, P4HB, PPIB, SDF2L1, UGT1A1
